Pluripotent stem cell
Homo sapiens, miEAA, TransmiR Tissues precursor

microRNAs (1613):
hsa-let-7a-1, hsa-let-7a-2, hsa-let-7a-3, hsa-let-7b, hsa-let-7c, hsa-let-7d, hsa-let-7e, hsa-let-7f-1, hsa-let-7f-2, hsa-let-7g, hsa-let-7i, hsa-mir-1-1, hsa-mir-1-2, hsa-mir-100, hsa-mir-101-1, hsa-mir-101-2, hsa-mir-10392, hsa-mir-10393, hsa-mir-10394, hsa-mir-10395, hsa-mir-10396a, hsa-mir-10397, hsa-mir-10398, hsa-mir-10399, hsa-mir-103a-1,
hsa-mir-103a-2, hsa-mir-10400, hsa-mir-105-1, hsa-mir-105-2, hsa-mir-10522, hsa-mir-10523, hsa-mir-10525, hsa-mir-10526, hsa-mir-10527, hsa-mir-106a, hsa-mir-106b, hsa-mir-107, hsa-mir-10a, hsa-mir-10b, hsa-mir-11181, hsa-mir-11399, hsa-mir-11401, hsa-mir-1178, hsa-mir-1179, hsa-mir-1180, hsa-mir-1181, hsa-mir-1182, hsa-mir-1183, hsa-mir-1184-1, hsa-mir-1184-2,
hsa-mir-1184-3, hsa-mir-1185-1, hsa-mir-1185-2, hsa-mir-1193, hsa-mir-1197, hsa-mir-1199, hsa-mir-1200, hsa-mir-1203, hsa-mir-1204, hsa-mir-1205, hsa-mir-1206, hsa-mir-1207, hsa-mir-12113, hsa-mir-12114, hsa-mir-12115, hsa-mir-12116, hsa-mir-12118, hsa-mir-12119, hsa-mir-12120, hsa-mir-12121, hsa-mir-12122, hsa-mir-12124, hsa-mir-12125, hsa-mir-12126, hsa-mir-12127,
hsa-mir-12128, hsa-mir-12129, hsa-mir-12130, hsa-mir-12132, hsa-mir-12133, hsa-mir-12135, hsa-mir-12136, hsa-mir-122, hsa-mir-1224, hsa-mir-1225, hsa-mir-1226, hsa-mir-1227, hsa-mir-1228, hsa-mir-1229, hsa-mir-122b, hsa-mir-1231, hsa-mir-1233-1, hsa-mir-1233-2, hsa-mir-1234, hsa-mir-1236, hsa-mir-1237, hsa-mir-1238, hsa-mir-124-1, hsa-mir-124-2, hsa-mir-124-3,
hsa-mir-1243, hsa-mir-1244-1, hsa-mir-1244-2, hsa-mir-1244-4, hsa-mir-1245a, hsa-mir-1245b, hsa-mir-1247, hsa-mir-1248, hsa-mir-1249, hsa-mir-1250, hsa-mir-1251, hsa-mir-1252, hsa-mir-1253, hsa-mir-1255a, hsa-mir-1255b-2, hsa-mir-1256, hsa-mir-1258, hsa-mir-125a, hsa-mir-125b-1, hsa-mir-125b-2, hsa-mir-126, hsa-mir-1260b, hsa-mir-1262, hsa-mir-1263, hsa-mir-1264,
hsa-mir-1266, hsa-mir-1267, hsa-mir-1268b, hsa-mir-127, hsa-mir-1270, hsa-mir-1271, hsa-mir-1272, hsa-mir-1273c, hsa-mir-1273h, hsa-mir-1276, hsa-mir-1277, hsa-mir-1278, hsa-mir-1279, hsa-mir-128-1, hsa-mir-128-2, hsa-mir-1281, hsa-mir-1282, hsa-mir-1283-1, hsa-mir-1284, hsa-mir-1285-1, hsa-mir-1286, hsa-mir-1287, hsa-mir-1288, hsa-mir-1289-1, hsa-mir-1289-2,
hsa-mir-129-1, hsa-mir-129-2, hsa-mir-1290, hsa-mir-1291, hsa-mir-1292, hsa-mir-1293, hsa-mir-1294, hsa-mir-1296, hsa-mir-1297, hsa-mir-1298, hsa-mir-1299, hsa-mir-1301, hsa-mir-1302-1, hsa-mir-1302-10, hsa-mir-1302-11, hsa-mir-1302-2, hsa-mir-1302-3, hsa-mir-1302-4, hsa-mir-1302-5, hsa-mir-1302-7, hsa-mir-1302-8, hsa-mir-1302-9, hsa-mir-1303, hsa-mir-1304, hsa-mir-1305,
hsa-mir-1306, hsa-mir-1307, hsa-mir-130a, hsa-mir-130b, hsa-mir-132, hsa-mir-1321, hsa-mir-1322, hsa-mir-1323, hsa-mir-1324, hsa-mir-133a-1, hsa-mir-133a-2, hsa-mir-133b, hsa-mir-134, hsa-mir-1343, hsa-mir-135a-1, hsa-mir-135a-2, hsa-mir-135b, hsa-mir-136, hsa-mir-137, hsa-mir-138-1, hsa-mir-138-2, hsa-mir-139, hsa-mir-140, hsa-mir-141, hsa-mir-143,
hsa-mir-145, hsa-mir-1468, hsa-mir-1469, hsa-mir-146a, hsa-mir-146b, hsa-mir-1470, hsa-mir-1471, hsa-mir-147b, hsa-mir-148a, hsa-mir-148b, hsa-mir-149, hsa-mir-150, hsa-mir-151a, hsa-mir-151b, hsa-mir-152, hsa-mir-153-1, hsa-mir-153-2, hsa-mir-1537, hsa-mir-1538, hsa-mir-1539, hsa-mir-154, hsa-mir-155, hsa-mir-1587, hsa-mir-15a, hsa-mir-15b,
hsa-mir-16-1, hsa-mir-16-2, hsa-mir-17, hsa-mir-181a-1, hsa-mir-181a-2, hsa-mir-181b-1, hsa-mir-181b-2, hsa-mir-181c, hsa-mir-181d, hsa-mir-182, hsa-mir-1825, hsa-mir-183, hsa-mir-184, hsa-mir-1843, hsa-mir-185, hsa-mir-186, hsa-mir-187, hsa-mir-188, hsa-mir-18a, hsa-mir-18b, hsa-mir-1908, hsa-mir-1909, hsa-mir-190a, hsa-mir-191, hsa-mir-1910,
hsa-mir-1911, hsa-mir-1912, hsa-mir-1913, hsa-mir-1914, hsa-mir-1915, hsa-mir-192, hsa-mir-193a, hsa-mir-193b, hsa-mir-194-1, hsa-mir-194-2, hsa-mir-195, hsa-mir-196a-1, hsa-mir-196a-2, hsa-mir-196b, hsa-mir-197, hsa-mir-1972-1, hsa-mir-1972-2, hsa-mir-1976, hsa-mir-198, hsa-mir-199a-1, hsa-mir-199a-2, hsa-mir-199b, hsa-mir-19a, hsa-mir-19b-1, hsa-mir-19b-2,
hsa-mir-200a, hsa-mir-200b, hsa-mir-200c, hsa-mir-202, hsa-mir-203a, hsa-mir-203b, hsa-mir-204, hsa-mir-205, hsa-mir-2052, hsa-mir-2053, hsa-mir-208a, hsa-mir-208b, hsa-mir-20a, hsa-mir-20b, hsa-mir-21, hsa-mir-210, hsa-mir-211, hsa-mir-2110, hsa-mir-2114, hsa-mir-2116, hsa-mir-212, hsa-mir-214, hsa-mir-215, hsa-mir-216a, hsa-mir-216b,
hsa-mir-217, hsa-mir-218-1, hsa-mir-218-2, hsa-mir-219a-1, hsa-mir-219a-2, hsa-mir-219b, hsa-mir-22, hsa-mir-223, hsa-mir-224, hsa-mir-2276, hsa-mir-2277, hsa-mir-2278, hsa-mir-2355, hsa-mir-2392, hsa-mir-23a, hsa-mir-23b, hsa-mir-23c, hsa-mir-24-1, hsa-mir-24-2, hsa-mir-2467, hsa-mir-25, hsa-mir-2681, hsa-mir-2682, hsa-mir-26a-1, hsa-mir-26a-2,
hsa-mir-26b, hsa-mir-27a, hsa-mir-27b, hsa-mir-28, hsa-mir-2861, hsa-mir-2909, hsa-mir-296, hsa-mir-298, hsa-mir-299, hsa-mir-29a, hsa-mir-29b-1, hsa-mir-29b-2, hsa-mir-29c, hsa-mir-300, hsa-mir-301a, hsa-mir-301b, hsa-mir-302a, hsa-mir-302b, hsa-mir-302c, hsa-mir-302d, hsa-mir-302e, hsa-mir-3059, hsa-mir-3064, hsa-mir-3065, hsa-mir-3074,
hsa-mir-3085, hsa-mir-30a, hsa-mir-30b, hsa-mir-30c-1, hsa-mir-30c-2, hsa-mir-30d, hsa-mir-30e, hsa-mir-31, hsa-mir-3115, hsa-mir-3116-1, hsa-mir-3116-2, hsa-mir-3117, hsa-mir-3119-2, hsa-mir-3120, hsa-mir-3121, hsa-mir-3122, hsa-mir-3124, hsa-mir-3125, hsa-mir-3126, hsa-mir-3127, hsa-mir-3128, hsa-mir-3129, hsa-mir-3130-1, hsa-mir-3130-2, hsa-mir-3131,
hsa-mir-3132, hsa-mir-3133, hsa-mir-3134, hsa-mir-3135a, hsa-mir-3136, hsa-mir-3137, hsa-mir-3138, hsa-mir-3139, hsa-mir-3140, hsa-mir-3143, hsa-mir-3145, hsa-mir-3146, hsa-mir-3148, hsa-mir-3150a, hsa-mir-3150b, hsa-mir-3151, hsa-mir-3152, hsa-mir-3153, hsa-mir-3154, hsa-mir-3155a, hsa-mir-3155b, hsa-mir-3156-1, hsa-mir-3156-2, hsa-mir-3156-3, hsa-mir-3157,
hsa-mir-3158-1, hsa-mir-3158-2, hsa-mir-3159, hsa-mir-3160-1, hsa-mir-3161, hsa-mir-3162, hsa-mir-3163, hsa-mir-3164, hsa-mir-3165, hsa-mir-3166, hsa-mir-3167, hsa-mir-3168, hsa-mir-3169, hsa-mir-3170, hsa-mir-3171, hsa-mir-3173, hsa-mir-3174, hsa-mir-3175, hsa-mir-3176, hsa-mir-3177, hsa-mir-3178, hsa-mir-3179-1, hsa-mir-3179-2, hsa-mir-3179-3, hsa-mir-3179-4,
hsa-mir-3180-1, hsa-mir-3180-2, hsa-mir-3180-3, hsa-mir-3180-4, hsa-mir-3180-5, hsa-mir-3181, hsa-mir-3182, hsa-mir-3183, hsa-mir-3184, hsa-mir-3185, hsa-mir-3186, hsa-mir-3188, hsa-mir-3189, hsa-mir-3190, hsa-mir-3191, hsa-mir-3192, hsa-mir-3193, hsa-mir-3194, hsa-mir-3196, hsa-mir-3197, hsa-mir-3198-1, hsa-mir-3198-2, hsa-mir-3199-1, hsa-mir-3199-2, hsa-mir-32,
hsa-mir-3200, hsa-mir-3202-1, hsa-mir-3202-2, hsa-mir-320a, hsa-mir-320b-1, hsa-mir-320b-2, hsa-mir-320c-1, hsa-mir-320d-2, hsa-mir-320e, hsa-mir-323a, hsa-mir-323b, hsa-mir-324, hsa-mir-325, hsa-mir-326, hsa-mir-328, hsa-mir-329-1, hsa-mir-329-2, hsa-mir-330, hsa-mir-335, hsa-mir-338, hsa-mir-339, hsa-mir-33a, hsa-mir-33b, hsa-mir-340, hsa-mir-342,
hsa-mir-345, hsa-mir-346, hsa-mir-34a, hsa-mir-34b, hsa-mir-34c, hsa-mir-3529, hsa-mir-3605, hsa-mir-3606, hsa-mir-3609, hsa-mir-361, hsa-mir-3610, hsa-mir-3611, hsa-mir-3612, hsa-mir-3613, hsa-mir-3614, hsa-mir-3615, hsa-mir-3616, hsa-mir-3618, hsa-mir-3619, hsa-mir-362, hsa-mir-3620, hsa-mir-3621, hsa-mir-3622a, hsa-mir-3622b, hsa-mir-363,
hsa-mir-3646, hsa-mir-3648-2, hsa-mir-3649, hsa-mir-3650, hsa-mir-3651, hsa-mir-3652, hsa-mir-3654, hsa-mir-3655, hsa-mir-3657, hsa-mir-3658, hsa-mir-3659, hsa-mir-365a, hsa-mir-365b, hsa-mir-3661, hsa-mir-3662, hsa-mir-3663, hsa-mir-3664, hsa-mir-3665, hsa-mir-3666, hsa-mir-3667, hsa-mir-367, hsa-mir-3671, hsa-mir-3674, hsa-mir-3675, hsa-mir-3677,
hsa-mir-3678, hsa-mir-3679, hsa-mir-3680-1, hsa-mir-3680-2, hsa-mir-3681, hsa-mir-3682, hsa-mir-3684, hsa-mir-3686, hsa-mir-3688-2, hsa-mir-3689a, hsa-mir-3689b, hsa-mir-3689c, hsa-mir-3689d-1, hsa-mir-3689d-2, hsa-mir-3689e, hsa-mir-3689f, hsa-mir-369, hsa-mir-3691, hsa-mir-3692, hsa-mir-370, hsa-mir-3714, hsa-mir-371a, hsa-mir-371b, hsa-mir-372, hsa-mir-373,
hsa-mir-374a, hsa-mir-374b, hsa-mir-374c, hsa-mir-375, hsa-mir-376a-1, hsa-mir-376a-2, hsa-mir-376b, hsa-mir-376c, hsa-mir-377, hsa-mir-378a, hsa-mir-378b, hsa-mir-378d-2, hsa-mir-378e, hsa-mir-378h, hsa-mir-378i, hsa-mir-378j, hsa-mir-380, hsa-mir-381, hsa-mir-382, hsa-mir-383, hsa-mir-384, hsa-mir-3907, hsa-mir-3908, hsa-mir-3909, hsa-mir-3911,
hsa-mir-3912, hsa-mir-3913-1, hsa-mir-3913-2, hsa-mir-3914-1, hsa-mir-3914-2, hsa-mir-3915, hsa-mir-3916, hsa-mir-3917, hsa-mir-3919, hsa-mir-3920, hsa-mir-3921, hsa-mir-3922, hsa-mir-3924, hsa-mir-3925, hsa-mir-3926-1, hsa-mir-3926-2, hsa-mir-3927, hsa-mir-3928, hsa-mir-3929, hsa-mir-3934, hsa-mir-3935, hsa-mir-3936, hsa-mir-3938, hsa-mir-3939, hsa-mir-3940,
hsa-mir-3941, hsa-mir-3942, hsa-mir-3943, hsa-mir-3944, hsa-mir-3960, hsa-mir-3972, hsa-mir-3973, hsa-mir-3974, hsa-mir-3975, hsa-mir-3977, hsa-mir-3978, hsa-mir-409, hsa-mir-410, hsa-mir-411, hsa-mir-412, hsa-mir-421, hsa-mir-422a, hsa-mir-423, hsa-mir-424, hsa-mir-425, hsa-mir-4251, hsa-mir-4254, hsa-mir-4255, hsa-mir-4256, hsa-mir-4257,
hsa-mir-4258, hsa-mir-4259, hsa-mir-4260, hsa-mir-4262, hsa-mir-4263, hsa-mir-4266, hsa-mir-4267, hsa-mir-4268, hsa-mir-4273, hsa-mir-4274, hsa-mir-4277, hsa-mir-4278, hsa-mir-4281, hsa-mir-4285, hsa-mir-4287, hsa-mir-4289, hsa-mir-429, hsa-mir-4290, hsa-mir-4291, hsa-mir-4292, hsa-mir-4294, hsa-mir-4295, hsa-mir-4296, hsa-mir-4297, hsa-mir-4298,
hsa-mir-4299, hsa-mir-4300, hsa-mir-4301, hsa-mir-4302, hsa-mir-4304, hsa-mir-4306, hsa-mir-4308, hsa-mir-4310, hsa-mir-4311, hsa-mir-4312, hsa-mir-4315-1, hsa-mir-4315-2, hsa-mir-4316, hsa-mir-4317, hsa-mir-4319, hsa-mir-432, hsa-mir-4320, hsa-mir-4322, hsa-mir-4323, hsa-mir-4324, hsa-mir-4325, hsa-mir-4326, hsa-mir-4327, hsa-mir-4329, hsa-mir-4330,
hsa-mir-4418, hsa-mir-4420, hsa-mir-4421, hsa-mir-4422, hsa-mir-4423, hsa-mir-4424, hsa-mir-4425, hsa-mir-4426, hsa-mir-4427, hsa-mir-4428, hsa-mir-4429, hsa-mir-4431, hsa-mir-4433b, hsa-mir-4434, hsa-mir-4435-1, hsa-mir-4435-2, hsa-mir-4436b-1, hsa-mir-4436b-2, hsa-mir-4437, hsa-mir-4438, hsa-mir-4439, hsa-mir-4440, hsa-mir-4441, hsa-mir-4442, hsa-mir-4443,
hsa-mir-4444-1, hsa-mir-4444-2, hsa-mir-4446, hsa-mir-4447, hsa-mir-4448, hsa-mir-4449, hsa-mir-4450, hsa-mir-4451, hsa-mir-4452, hsa-mir-4453, hsa-mir-4454, hsa-mir-4455, hsa-mir-4457, hsa-mir-4458, hsa-mir-4460, hsa-mir-4462, hsa-mir-4463, hsa-mir-4466, hsa-mir-4467, hsa-mir-4468, hsa-mir-4469, hsa-mir-4470, hsa-mir-4471, hsa-mir-4472-2, hsa-mir-4473,
hsa-mir-4474, hsa-mir-4476, hsa-mir-4477b, hsa-mir-4478, hsa-mir-4479, hsa-mir-448, hsa-mir-4480, hsa-mir-4481, hsa-mir-4482, hsa-mir-4485, hsa-mir-4486, hsa-mir-4487, hsa-mir-4488, hsa-mir-4489, hsa-mir-4490, hsa-mir-4492, hsa-mir-4495, hsa-mir-4497, hsa-mir-4498, hsa-mir-4499, hsa-mir-449a, hsa-mir-449b, hsa-mir-449c, hsa-mir-4500, hsa-mir-4501,
hsa-mir-4503, hsa-mir-4504, hsa-mir-4505, hsa-mir-4506, hsa-mir-4508, hsa-mir-450a-1, hsa-mir-450a-2, hsa-mir-450b, hsa-mir-4511, hsa-mir-4512, hsa-mir-4513, hsa-mir-4514, hsa-mir-4515, hsa-mir-4517, hsa-mir-4519, hsa-mir-452, hsa-mir-4520-1, hsa-mir-4520-2, hsa-mir-4521, hsa-mir-4522, hsa-mir-4523, hsa-mir-4524a, hsa-mir-4525, hsa-mir-4526, hsa-mir-4527,
hsa-mir-4528, hsa-mir-4530, hsa-mir-4531, hsa-mir-4533, hsa-mir-4534, hsa-mir-4535, hsa-mir-4536-2, hsa-mir-454, hsa-mir-4540, hsa-mir-455, hsa-mir-4632, hsa-mir-4633, hsa-mir-4634, hsa-mir-4635, hsa-mir-4636, hsa-mir-4637, hsa-mir-4638, hsa-mir-4639, hsa-mir-4640, hsa-mir-4641, hsa-mir-4642, hsa-mir-4644, hsa-mir-4645, hsa-mir-4646, hsa-mir-4647,
hsa-mir-4648, hsa-mir-4649, hsa-mir-4651, hsa-mir-4652, hsa-mir-4653, hsa-mir-4654, hsa-mir-4655, hsa-mir-4656, hsa-mir-4657, hsa-mir-4658, hsa-mir-4659a, hsa-mir-4659b, hsa-mir-4660, hsa-mir-4661, hsa-mir-4662a, hsa-mir-4662b, hsa-mir-4663, hsa-mir-4664, hsa-mir-4665, hsa-mir-4666a, hsa-mir-4666b, hsa-mir-4667, hsa-mir-4668, hsa-mir-4669, hsa-mir-4671,
hsa-mir-4672, hsa-mir-4673, hsa-mir-4674, hsa-mir-4676, hsa-mir-4677, hsa-mir-4679-1, hsa-mir-4679-2, hsa-mir-4680, hsa-mir-4681, hsa-mir-4683, hsa-mir-4684, hsa-mir-4685, hsa-mir-4686, hsa-mir-4687, hsa-mir-4688, hsa-mir-4690, hsa-mir-4691, hsa-mir-4692, hsa-mir-4694, hsa-mir-4695, hsa-mir-4696, hsa-mir-4697, hsa-mir-4698, hsa-mir-4699, hsa-mir-4700,
hsa-mir-4701, hsa-mir-4704, hsa-mir-4705, hsa-mir-4706, hsa-mir-4707, hsa-mir-4708, hsa-mir-4709, hsa-mir-4710, hsa-mir-4712, hsa-mir-4713, hsa-mir-4714, hsa-mir-4715, hsa-mir-4716, hsa-mir-4717, hsa-mir-4720, hsa-mir-4721, hsa-mir-4722, hsa-mir-4723, hsa-mir-4724, hsa-mir-4725, hsa-mir-4726, hsa-mir-4727, hsa-mir-4728, hsa-mir-4729, hsa-mir-4730,
hsa-mir-4731, hsa-mir-4733, hsa-mir-4734, hsa-mir-4735, hsa-mir-4736, hsa-mir-4738, hsa-mir-4739, hsa-mir-4740, hsa-mir-4741, hsa-mir-4742, hsa-mir-4743, hsa-mir-4744, hsa-mir-4745, hsa-mir-4746, hsa-mir-4747, hsa-mir-4748, hsa-mir-4749, hsa-mir-4750, hsa-mir-4751, hsa-mir-4753, hsa-mir-4754, hsa-mir-4755, hsa-mir-4756, hsa-mir-4757, hsa-mir-4758,
hsa-mir-4759, hsa-mir-4760, hsa-mir-4761, hsa-mir-4762, hsa-mir-4763, hsa-mir-4764, hsa-mir-4765, hsa-mir-4766, hsa-mir-4767, hsa-mir-4768, hsa-mir-4769, hsa-mir-4770, hsa-mir-4771-1, hsa-mir-4771-2, hsa-mir-4773-2, hsa-mir-4774, hsa-mir-4775, hsa-mir-4777, hsa-mir-4778, hsa-mir-4779, hsa-mir-4780, hsa-mir-4781, hsa-mir-4782, hsa-mir-4783, hsa-mir-4784,
hsa-mir-4785, hsa-mir-4786, hsa-mir-4787, hsa-mir-4789, hsa-mir-4793, hsa-mir-4794, hsa-mir-4795, hsa-mir-4796, hsa-mir-4797, hsa-mir-4798, hsa-mir-4799, hsa-mir-4800, hsa-mir-4801, hsa-mir-4802, hsa-mir-4803, hsa-mir-4804, hsa-mir-483, hsa-mir-484, hsa-mir-485, hsa-mir-486-1, hsa-mir-486-2, hsa-mir-487a, hsa-mir-487b, hsa-mir-488, hsa-mir-489,
hsa-mir-490, hsa-mir-491, hsa-mir-492, hsa-mir-493, hsa-mir-494, hsa-mir-496, hsa-mir-497, hsa-mir-498, hsa-mir-4999, hsa-mir-499a, hsa-mir-499b, hsa-mir-5000, hsa-mir-5001, hsa-mir-5002, hsa-mir-5003, hsa-mir-5004, hsa-mir-5006, hsa-mir-5008, hsa-mir-5009, hsa-mir-500a, hsa-mir-500b, hsa-mir-501, hsa-mir-5010, hsa-mir-5011, hsa-mir-502,
hsa-mir-503, hsa-mir-504, hsa-mir-5047, hsa-mir-505, hsa-mir-506, hsa-mir-507, hsa-mir-5087, hsa-mir-5088, hsa-mir-5089, hsa-mir-5090, hsa-mir-5091, hsa-mir-5092, hsa-mir-5093, hsa-mir-5094, hsa-mir-511, hsa-mir-512-1, hsa-mir-512-2, hsa-mir-515-1, hsa-mir-517c, hsa-mir-5186, hsa-mir-5187, hsa-mir-5188, hsa-mir-5189, hsa-mir-518a-1, hsa-mir-518a-2,
hsa-mir-518b, hsa-mir-518c, hsa-mir-518e, hsa-mir-518f, hsa-mir-5190, hsa-mir-5191, hsa-mir-5192, hsa-mir-5193, hsa-mir-5194, hsa-mir-5196, hsa-mir-519a-1, hsa-mir-519a-2, hsa-mir-519c, hsa-mir-519e, hsa-mir-520a, hsa-mir-520b, hsa-mir-520c, hsa-mir-520e, hsa-mir-520f, hsa-mir-520h, hsa-mir-521-1, hsa-mir-522, hsa-mir-523, hsa-mir-524, hsa-mir-525,
hsa-mir-526a-2, hsa-mir-527, hsa-mir-532, hsa-mir-539, hsa-mir-541, hsa-mir-542, hsa-mir-544a, hsa-mir-544b, hsa-mir-545, hsa-mir-548a-1, hsa-mir-548a-2, hsa-mir-548a-3, hsa-mir-548aa-2, hsa-mir-548ac, hsa-mir-548ad, hsa-mir-548ae-2, hsa-mir-548ag-1, hsa-mir-548ah, hsa-mir-548ak, hsa-mir-548al, hsa-mir-548am, hsa-mir-548an, hsa-mir-548ao, hsa-mir-548aq, hsa-mir-548ar,
hsa-mir-548as, hsa-mir-548at, hsa-mir-548au, hsa-mir-548av, hsa-mir-548aw, hsa-mir-548ax, hsa-mir-548ay, hsa-mir-548b, hsa-mir-548bb, hsa-mir-548c, hsa-mir-548d-1, hsa-mir-548d-2, hsa-mir-548e, hsa-mir-548f-1, hsa-mir-548f-2, hsa-mir-548f-3, hsa-mir-548f-4, hsa-mir-548f-5, hsa-mir-548h-1, hsa-mir-548h-2, hsa-mir-548h-3, hsa-mir-548h-4, hsa-mir-548h-5, hsa-mir-548i-1, hsa-mir-548i-2,
hsa-mir-548i-3, hsa-mir-548i-4, hsa-mir-548j, hsa-mir-548k, hsa-mir-548l, hsa-mir-548n, hsa-mir-548o-2, hsa-mir-548p, hsa-mir-548q, hsa-mir-548s, hsa-mir-548t, hsa-mir-548u, hsa-mir-548v, hsa-mir-548x, hsa-mir-548x-2, hsa-mir-548y, hsa-mir-548z, hsa-mir-550a-1, hsa-mir-550a-2, hsa-mir-550a-3, hsa-mir-550b-1, hsa-mir-550b-2, hsa-mir-551a, hsa-mir-551b, hsa-mir-552,
hsa-mir-553, hsa-mir-554, hsa-mir-555, hsa-mir-556, hsa-mir-557, hsa-mir-5571, hsa-mir-5572, hsa-mir-5579, hsa-mir-558, hsa-mir-5581, hsa-mir-5582, hsa-mir-5583-2, hsa-mir-5584, hsa-mir-5585, hsa-mir-5586, hsa-mir-5587, hsa-mir-5588, hsa-mir-559, hsa-mir-5591, hsa-mir-561, hsa-mir-562, hsa-mir-563, hsa-mir-564, hsa-mir-567, hsa-mir-568,
hsa-mir-5680, hsa-mir-5681b, hsa-mir-5682, hsa-mir-5683, hsa-mir-5684, hsa-mir-5685, hsa-mir-5687, hsa-mir-5688, hsa-mir-5689, hsa-mir-569, hsa-mir-5690, hsa-mir-5691, hsa-mir-5692c-2, hsa-mir-5693, hsa-mir-5694, hsa-mir-5695, hsa-mir-5696, hsa-mir-5697, hsa-mir-5698, hsa-mir-5699, hsa-mir-570, hsa-mir-5700, hsa-mir-5703, hsa-mir-5704, hsa-mir-5705,
hsa-mir-5706, hsa-mir-5707, hsa-mir-5708, hsa-mir-571, hsa-mir-574, hsa-mir-575, hsa-mir-576, hsa-mir-577, hsa-mir-578, hsa-mir-5787, hsa-mir-579, hsa-mir-580, hsa-mir-581, hsa-mir-582, hsa-mir-583, hsa-mir-584, hsa-mir-585, hsa-mir-586, hsa-mir-587, hsa-mir-588, hsa-mir-589, hsa-mir-590, hsa-mir-591, hsa-mir-592, hsa-mir-593,
hsa-mir-595, hsa-mir-596, hsa-mir-597, hsa-mir-598, hsa-mir-599, hsa-mir-600, hsa-mir-601, hsa-mir-602, hsa-mir-603, hsa-mir-604, hsa-mir-605, hsa-mir-606, hsa-mir-6068, hsa-mir-6069, hsa-mir-607, hsa-mir-6070, hsa-mir-6071, hsa-mir-6072, hsa-mir-6073, hsa-mir-6074, hsa-mir-6075, hsa-mir-6077, hsa-mir-6079, hsa-mir-608, hsa-mir-6080,
hsa-mir-6081, hsa-mir-6082, hsa-mir-6083, hsa-mir-6084, hsa-mir-6086, hsa-mir-6089-1, hsa-mir-6089-2, hsa-mir-609, hsa-mir-6090, hsa-mir-611, hsa-mir-612, hsa-mir-6124, hsa-mir-6125, hsa-mir-6126, hsa-mir-6127, hsa-mir-6129, hsa-mir-613, hsa-mir-6131, hsa-mir-6132, hsa-mir-6133, hsa-mir-6134, hsa-mir-614, hsa-mir-615, hsa-mir-616, hsa-mir-6165,
hsa-mir-617, hsa-mir-618, hsa-mir-619, hsa-mir-620, hsa-mir-621, hsa-mir-623, hsa-mir-624, hsa-mir-625, hsa-mir-626, hsa-mir-627, hsa-mir-628, hsa-mir-629, hsa-mir-630, hsa-mir-631, hsa-mir-632, hsa-mir-634, hsa-mir-635, hsa-mir-636, hsa-mir-637, hsa-mir-638, hsa-mir-639, hsa-mir-640, hsa-mir-641, hsa-mir-642a, hsa-mir-642b,
hsa-mir-643, hsa-mir-644a, hsa-mir-645, hsa-mir-646, hsa-mir-647, hsa-mir-648, hsa-mir-6499, hsa-mir-6500, hsa-mir-6501, hsa-mir-6502, hsa-mir-6503, hsa-mir-6504, hsa-mir-6505, hsa-mir-6506, hsa-mir-6508, hsa-mir-6509, hsa-mir-651, hsa-mir-6510, hsa-mir-6511a-1, hsa-mir-6511a-2, hsa-mir-6511a-3, hsa-mir-6511a-4, hsa-mir-6511b-1, hsa-mir-6511b-2, hsa-mir-6512,
hsa-mir-6513, hsa-mir-6514, hsa-mir-6515, hsa-mir-6516, hsa-mir-652, hsa-mir-6529, hsa-mir-653, hsa-mir-654, hsa-mir-655, hsa-mir-656, hsa-mir-657, hsa-mir-658, hsa-mir-659, hsa-mir-660, hsa-mir-661, hsa-mir-662, hsa-mir-663a, hsa-mir-664a, hsa-mir-664b, hsa-mir-668, hsa-mir-670, hsa-mir-671, hsa-mir-6715a, hsa-mir-6715b, hsa-mir-6716,
hsa-mir-6717, hsa-mir-6718, hsa-mir-6719, hsa-mir-6720, hsa-mir-6721, hsa-mir-6722, hsa-mir-6726, hsa-mir-6727, hsa-mir-6728, hsa-mir-6729, hsa-mir-6730, hsa-mir-6731, hsa-mir-6732, hsa-mir-6733, hsa-mir-6734, hsa-mir-6735, hsa-mir-6736, hsa-mir-6737, hsa-mir-6738, hsa-mir-6739, hsa-mir-6740, hsa-mir-6741, hsa-mir-6742, hsa-mir-6743, hsa-mir-6744,
hsa-mir-6745, hsa-mir-6746, hsa-mir-6747, hsa-mir-6748, hsa-mir-6749, hsa-mir-675, hsa-mir-6750, hsa-mir-6751, hsa-mir-6752, hsa-mir-6753, hsa-mir-6754, hsa-mir-6755, hsa-mir-6756, hsa-mir-6757, hsa-mir-6758, hsa-mir-6759, hsa-mir-676, hsa-mir-6760, hsa-mir-6761, hsa-mir-6762, hsa-mir-6763, hsa-mir-6764, hsa-mir-6765, hsa-mir-6766, hsa-mir-6767,
hsa-mir-6768, hsa-mir-6769a, hsa-mir-6769b, hsa-mir-6770-1, hsa-mir-6770-2, hsa-mir-6770-3, hsa-mir-6771, hsa-mir-6772, hsa-mir-6773, hsa-mir-6774, hsa-mir-6775, hsa-mir-6776, hsa-mir-6777, hsa-mir-6778, hsa-mir-6779, hsa-mir-6780a, hsa-mir-6780b, hsa-mir-6781, hsa-mir-6782, hsa-mir-6783, hsa-mir-6784, hsa-mir-6785, hsa-mir-6786, hsa-mir-6787, hsa-mir-6788,
hsa-mir-6789, hsa-mir-6790, hsa-mir-6791, hsa-mir-6792, hsa-mir-6793, hsa-mir-6794, hsa-mir-6795, hsa-mir-6796, hsa-mir-6797, hsa-mir-6798, hsa-mir-6799, hsa-mir-6800, hsa-mir-6801, hsa-mir-6802, hsa-mir-6803, hsa-mir-6804, hsa-mir-6805, hsa-mir-6806, hsa-mir-6807, hsa-mir-6808, hsa-mir-6809, hsa-mir-6810, hsa-mir-6811, hsa-mir-6812, hsa-mir-6813,
hsa-mir-6814, hsa-mir-6815, hsa-mir-6816, hsa-mir-6817, hsa-mir-6818, hsa-mir-6819, hsa-mir-6820, hsa-mir-6821, hsa-mir-6822, hsa-mir-6823, hsa-mir-6824, hsa-mir-6825, hsa-mir-6826, hsa-mir-6827, hsa-mir-6828, hsa-mir-6829, hsa-mir-6830, hsa-mir-6831, hsa-mir-6832, hsa-mir-6833, hsa-mir-6834, hsa-mir-6835, hsa-mir-6836, hsa-mir-6837, hsa-mir-6838,
hsa-mir-6839, hsa-mir-6840, hsa-mir-6841, hsa-mir-6842, hsa-mir-6843, hsa-mir-6844, hsa-mir-6845, hsa-mir-6846, hsa-mir-6847, hsa-mir-6848, hsa-mir-6849, hsa-mir-6850, hsa-mir-6851, hsa-mir-6852, hsa-mir-6853, hsa-mir-6854, hsa-mir-6855, hsa-mir-6856, hsa-mir-6857, hsa-mir-6858, hsa-mir-6859-1, hsa-mir-6859-3, hsa-mir-6859-4, hsa-mir-6860, hsa-mir-6861,
hsa-mir-6862-1, hsa-mir-6862-2, hsa-mir-6863, hsa-mir-6864, hsa-mir-6865, hsa-mir-6866, hsa-mir-6867, hsa-mir-6868, hsa-mir-6869, hsa-mir-6870, hsa-mir-6871, hsa-mir-6872, hsa-mir-6873, hsa-mir-6874, hsa-mir-6875, hsa-mir-6876, hsa-mir-6877, hsa-mir-6878, hsa-mir-6879, hsa-mir-6880, hsa-mir-6881, hsa-mir-6882, hsa-mir-6883, hsa-mir-6884, hsa-mir-6885,
hsa-mir-6886, hsa-mir-6887, hsa-mir-6888, hsa-mir-6889, hsa-mir-6890, hsa-mir-6891, hsa-mir-6892, hsa-mir-6893, hsa-mir-6894, hsa-mir-6895, hsa-mir-7-1, hsa-mir-7-2, hsa-mir-7-3, hsa-mir-708, hsa-mir-7106, hsa-mir-7107, hsa-mir-7108, hsa-mir-7109, hsa-mir-711, hsa-mir-7110, hsa-mir-7111, hsa-mir-7112, hsa-mir-7113, hsa-mir-7114, hsa-mir-7150,
hsa-mir-7151, hsa-mir-7152, hsa-mir-7153, hsa-mir-7154, hsa-mir-7155, hsa-mir-7156, hsa-mir-7157, hsa-mir-7158, hsa-mir-7161, hsa-mir-7162, hsa-mir-718, hsa-mir-744, hsa-mir-758, hsa-mir-759, hsa-mir-760, hsa-mir-761, hsa-mir-762, hsa-mir-764, hsa-mir-765, hsa-mir-766, hsa-mir-767, hsa-mir-769, hsa-mir-770, hsa-mir-7703, hsa-mir-7704,
hsa-mir-7705, hsa-mir-7706, hsa-mir-7843, hsa-mir-7844, hsa-mir-7845, hsa-mir-7846, hsa-mir-7847, hsa-mir-7848, hsa-mir-7851, hsa-mir-7853, hsa-mir-7854, hsa-mir-7855, hsa-mir-7856, hsa-mir-7973-1, hsa-mir-7973-2, hsa-mir-7974, hsa-mir-7975, hsa-mir-7976, hsa-mir-7977, hsa-mir-7978, hsa-mir-8052, hsa-mir-8055, hsa-mir-8057, hsa-mir-8058, hsa-mir-8059,
hsa-mir-8062, hsa-mir-8063, hsa-mir-8064, hsa-mir-8066, hsa-mir-8067, hsa-mir-8070, hsa-mir-8072, hsa-mir-8073, hsa-mir-8075, hsa-mir-8076, hsa-mir-8077, hsa-mir-8078, hsa-mir-8082, hsa-mir-8085, hsa-mir-8086, hsa-mir-8089, hsa-mir-8485, hsa-mir-873, hsa-mir-874, hsa-mir-875, hsa-mir-876, hsa-mir-877, hsa-mir-885, hsa-mir-887, hsa-mir-889,
hsa-mir-9-1, hsa-mir-9-2, hsa-mir-9-3, hsa-mir-921, hsa-mir-922, hsa-mir-924, hsa-mir-92a-1, hsa-mir-92a-2, hsa-mir-92b, hsa-mir-93, hsa-mir-933, hsa-mir-935, hsa-mir-937, hsa-mir-938, hsa-mir-939, hsa-mir-940, hsa-mir-941-1, hsa-mir-941-2, hsa-mir-941-3, hsa-mir-941-4, hsa-mir-941-5, hsa-mir-942, hsa-mir-943, hsa-mir-944, hsa-mir-95,
hsa-mir-96, hsa-mir-9718, hsa-mir-98, hsa-mir-9851, hsa-mir-9898, hsa-mir-9899, hsa-mir-9900, hsa-mir-9901, hsa-mir-9983, hsa-mir-9985, hsa-mir-9986, hsa-mir-99a, hsa-mir-99b
